Organism: Canis lupus familiaris
Source: Gene Ontology annotations
Aspect: biological process
Evidence codes: IEA electronic annotation

Genes annotated directly (1):
- PDGFRB (platelet derived growth factor receptor beta): involved in, IEA

Further genes annotated to more specific terms (2):
- CD34 (CD34 molecule)
- PDGFB (platelet derived growth factor subunit B)

GO term: metanephric glomerular mesangium development
The process whose specific outcome is the progression of the metanephric glomerular mesangium over time, from its formation to the mature structure. The metanephric glomerular mesangium is the thin membrane connective tissue composed of mesangial cells in the metanephros, which helps to support the capillary loops in a renal glomerulus.
Identifier: GO:0072223
Parent terms: is a glomerular mesangium development; part of metanephric glomerulus vasculature development
Child terms with annotated genes: metanephric glomerular mesangial cell differentiation (2); metanephric glomerular mesangial cell proliferation involved in metanephros development (1)
